Gene set: usp28
Organism: Homo sapiens
Source: Harmonizome dataset GeneRIF Biological Term Annotations
Set type: biological term
Association: gene-biological term associations from literature-supported statements describing functions of genes
Measurement: association by literature curation
ubiquitin specific peptidase 28. The ubiquitin-dependent protein degradation pathway is essential for proteolysis of intracellular proteins and peptides. Enzymes that remove ubiquitin from ubiquitin-conjugated peptides, like USP28, affect the fate and degradation of intracellular proteins and are essential for maintenance of cell-free ubiquitin pools (Valero et al., 2001).[supplied by OMIM, Mar 2008] (NCBI Entrez Gene Database, 57646)

Genes (6):
- MYC (MYC proto-oncogene, bHLH transcription factor)
- USP28 (ubiquitin specific peptidase 28)
- FBXW7 (F-box and WD repeat domain containing 7)
- GSK3B (glycogen synthase kinase 3 beta)
- KDM1A (lysine demethylase 1A)
- HIF1A (hypoxia inducible factor 1 subunit alpha)
